# Severe combined immunodeficiency atypical

Organism: Homo sapiens
Source: Enrichr library Rare Diseases GeneRIF Gene Lists
Set type: genes associated with a disease
Resource: https://www.ncbi.nlm.nih.gov/gene/about-generif

Genes (10):
- DCLRE1C (DNA cross-link repair 1C)
- IKBKG (inhibitor of nuclear factor kappa B kinase regulatory subunit gamma)
- IL2RG (interleukin 2 receptor subunit gamma)
- IL7 (interleukin 7)
- JAK3 (Janus kinase 3)
- LRBA (LPS responsive beige-like anchor protein)
- RAG1 (recombination activating 1)
- RAG2 (recombination activating 2)
- RFX5 (regulatory factor X5)
- TRAF6 (TNF receptor associated factor 6)
